Organism: Homo sapiens
Source: Enrichr library lncHUB lncRNA Co-Expression
Set type: genes whose expression correlates most with the named gene across public RNA-seq samples
Resource: https://amp.pharm.mssm.edu/lnchub/

Genes (100):
GOLGA8F, GLRA4, URB1, XXYLT1, TPGS2, GALNT17, JPH2, AMOTL1, GOLGA8G, MARK1, POPDC2, PRR32, MFAP1, SBSPON, DEPDC1, PARD6G, C8orf88, POLA1, IGSF9, GID4, FRMD6, DHX35, DVL3, FOXN1, TOX2,
AOPEP, WDR76, SGCA, SNX18, EOGT, COPS3, MAPKBP1, RBMXL1, FAM218A, LYZL4, CTDSPL2, KCTD1, CIC, RTL3, FEM1B, BEND5, ZNF561, FANCE, MYLK, RPA1, EYA4, SENP1, BUB1B-PAK6, SLC7A3, DCAF12L2,
ASF1B, RFC4, TASP1, ZNF618, BRD4, NTF3, XKR5, CASQ2, GPR21, MAP3K7CL, CDIN1, PABPC4L, CDKN2C, MCM2, NEURL1B, LYLDT1, GJB7, CACNG5, E2F7, UGT2A2, RPE65, ASB2, WDR1, SIN3A, ZNF518B,
BRIP1, RAB23, DIPK2A, KANK2, PRPSAP2, RCN2, RASSF9, FZD6, STIM2, ADAM23, C22orf23, ZNF367, UGT2A1, WASF2, PRSS12, RASL12, VCL, TPM4, AHDC1, SLBP, IQCB1, C12orf56, NYNRIN, TP73, TRPC4

Gene list: LINC01707
